MAP3K7 (mitogen-activated protein kinase kinase kinase 7)
Homo sapiens, KEA3, ARCHS4.coexp library

Content: genes co-expressed with the kinase across public RNA-seq samples

Co-expressed genes (300):
ABCE1, ACLY, ACSL3, ACTR2, ADGRL2, ADH5, AGPAT5, AHCY, AKIRIN1, ALDH18A1, ANKRD50, ANP32A, ARCN1, ARHGAP11A, ARL5A, ARL5B, ASCC3, ASPM, ATP11C, ATP5F1B, AZIN1, BCAT1, BUB1, BUB1B, BZW1,
CALU, CAND1, CANX, CAPRIN1, CBX3, CCNA2, CCNG1, CCT2, CCT3, CCT4, CCT5, CCT6A, CCT7, CCT8, CDC25A, CDC50A, CDC7, CDCA2, CGGBP1, CHD4, CHML, CIP2A, CKAP2, CKAP5, CLIC4,
CLTC, CNOT1, CPSF6, CRKL, CSDE1, CSE1L, CSNK2A1, CTNNB1, CTPS1, DDB1, DDX21, DEK, DEPDC1, DESI2, DHX15, DHX9, DLAT, DNA2, DNTT, DSCC1, DTL, EEF1A1, EEF1G, EIF1AX, EIF3A,
EIF3E, EIF4B, EIF4G2, EIF4H, EPRS1, ETF1, EXO1, EXOC5, FANCI, FEM1B, FSTL1, FUBP1, FUBP3, FXR1, G3BP1, G3BP2, GALNT1, GARS1, GART, GDI2, GLO1, GMPS, GOPC, GPR176, GTF2I,
GTF3C4, HACD3, HDAC2, HEATR1, HMGCR, HMGN1, HMHB1, HMMR, HNRNPA1, HNRNPA1P68, HNRNPA2B1, HNRNPA3, HNRNPC, HNRNPF, HNRNPK, HNRNPM, HNRNPR, HNRNPU, HS2ST1, HSP90B1, HSPA8, HSPA9, HSPD1, IARS1, IARS2,
ICMT, IGF2BP1, IGF2BP3, IGHV5-78, ILF2, IMPDH2, IPO5, IPO7, ITGAV, KDM1A, KHDRBS1, KIF11, KIF20A, KIF2C, KIF5B, KPNB1, LAPTM4B, LARP4, LARS1, LBR, LDHB, LGR4, LIN28B, LMAN1, LMNB1,
LRPPRC, LRRC59, MCM3, MCM4, MCM6, MCMBP, MDN1, MED13, MIB1, MORF4L2, MRPL3, MSH2, MSH6, MTHFD2, MTOR, MYH10, NAA50, NAP1L1, NARS1, NCAPD2, NCAPG, NCAPG2, NCBP1, NDC1, NEMP1,
NONO, NPM1, NRAS, NSUN2, NUCKS1, NUDT21, NUFIP2, NUP133, NUP153, NUP205, NUP58, NUS1, OLA1, OPA1, OR2M4, OSBPL8, OSBPL9, PAICS, PANK3, PARP1, PDIA6, PDS5A, PGAM1, PHF6, PLEKHA8,
PPP1CC, PPP1R8, PRKCI, PRKDC, PRMT5, PRPF40A, PTAR1, PTGES3, PTPN11, QSER1, RAB23, RACGAP1, RAD21, RAD23B, RAN, RANBP1, RBM12, RBM12B, RBM27, RCC2, RPL4, RPRD1A, RRP1B, RUMY4, SACS,
SAE1, SCAF8, SEPHS1, SEPTIN10, SEPTIN2, SERBP1, SF3A3, SFPQ, SINHCAF, SKP2, SLC16A1, SLC71A2, SMARCAD1, SMARCC1, SMC1A, SMC4, SND1, SPCS3, SPIN1, SQLE, SRP9, SRSF1, SSB, SSRP1, ST13,
STARD7, STIP1, STK26, STRN, STT3B, SUPT16H, SYNCRIP, TARS1, TCEA1, TCP1, TFAM, TICRR, TM9SF3, TMEM167A, TMPO, TNPO1, TNPO3, TOMM20, TOP2A, TOP2B, TOPBP1, TPR, TPX2, TRIM71, TRIP12,
TUBB, U2SURP, UBA2, UBA5, UBFD1, UBQLN1, URI1, USO1, WDHD1, WWC2, XPO1, XPO5, XPOT, XRCC5, XRCC6, YBX1, YES1, YWHAQ, ZFR, ZKSCAN8, ZMYM4, ZNF146, ZNF460, ZNF559-ZNF177, ZNF607
